A-77636 HCL
Homo sapiens, DGIdb

Targets (4):
- KDM4E (lysine demethylase 4E): DTC
- MPHOSPH8 (M-phase phosphoprotein 8): DTC
- DRD3 (dopamine receptor D3): DTC
- EHMT2 (euchromatic histone lysine methyltransferase 2): DTC
